Organism: Homo sapiens
Source: ChEA3 tissue library, prostate
Content: genes co-expressed with the factor in samples of this tissue

Co-expressed genes (300):
PALLD, PLAGL1, DLC1, MAML2, PARP6, FOXO1, SYNE1, CFLAR, SYTL4, RBMS1, AOPEP, SYNPO2, RBFOX2, EOGT, ATXN7, GPRASP1, MCC, SLMAP, RUFY3, ARMCX4, SERPINB9, CARINH, RBPMS, ATXN1, APOL6,
REV3L, RORA, KANK1, FOSL2, SPTBN1, ZNF662, PPP1R12B, RNF217, DMD, REL, EGR1, BCL2, CRISPLD2, RNF152, FBXO32, ZEB2, DMTF1, TRIM38, ALPK1, ZBTB38, ITGA1, CEP68, SLF2, NHSL2, CHD9,
DST, BAZ2B, MEIS1, MYO9A, ARID1B, HACD4, RUNX1, TPM4, IL6ST, SLC8A1, SCHIP1, LRRTM2, GNE, ZFP36, THSD4, ZNF516, ZNF292, MACF1, INO80D, AC013461.1, PLA2R1, SATB1, LPP, SHROOM4, SECISBP2,
PARVA, ZBTB20, PLEKHG2, NIPBL, MSRB3, ABCA8, SOS1, MYOCD, GNAQ, MYLK, TCF7, SMG1, TCF7L2, THADA, HOOK3, ERAP1, RBMS3, VMP1, CPED1, CYBRD1, AKNA, TNS1, UTY, ABI2, AHNAK,
GSAP, FILIP1L, MAGI2, PNISR, PBX1, TACC1, SORBS2, SP100, PIEZO2, EPAS1, PTPN14, FNBP1, PDE5A, PAPPA, TSHZ2, KIF13A, FGFR1, ZNF532, SVIL, NDEL1, STAT6, KLF8, RHOQ, DENND3, NPIPB4,
MPPED2, TCF4, FHL2, FRMD4B, WDR27, COA1, FAM120B, LRCH3, WDFY2, RBMS2, TRIM56, ATP10D, TPM1, SORBS1, GPM6B, SLC2A3, LRCH1, LAMA4, SIK3, TIAM2, TSC22D2, ADAM28, PARP8, ARL10, ZFP36L2,
AKAP13, AC009060.1, COL4A4, AHI1, MPDZ, TMEM106A, RASGEF1B, USP53, PNRC1, TRANK1, PLEKHA1, TET2, RGPD6, SYNE2, TIMP3, PREX2, ACOT11, ZNF334, STARD9, FAT4, USP34, HECA, PCSK7, ANKRD36, CSRP1,
APOL4, CD93, KSR1, RP11-9J18.1, WIPF1, NFKBIZ, MBD5, PHACTR2, KLF3, CARD8, FRMD4A, CHD2, DUSP1, MTUS1, AUTS2, MTMR10, SPDYE16, SCN7A, CSPG4P12, BRWD3, GTF2IRD2, ABO, EVA1C, RIMKLB, BNC2,
COL27A1, ERC1, PARM1, NFATC2, WTIP, CREBRF, FER, EMP1, DOCK5, CHD7, PGAP1, NHS, PRDM5, TIPARP, ADGRE2, SLC22A5, RGPD5, CCN2, ETF1P2, EPB41L4A, PCDHGB7, COL4A3, TEP1, LSAMP, SMG1P1,
FMNL2, SMAD2, AC073333.1, PHLDB1, SMG6, CC2D2A, HELB, ARAP2, ZNF331, SOCS2, KIF13B, ENOSF1, DDX17, ANK2, GLB1L3, WWC2, PTCHD1, SHPRH, GSTO2, SPATA31G1, ATXN3, IRF1, DAB2, NR3C1, STOM,
NFE2L2, RUNX1T1, STK17B, ABCA5, PHLDB2, ZNF562, CRYBG1, ZNF483, ZNF333, BHLHE40, SLC12A4, GOLGA8N, CLEC2D, ZEB1, EHBP1L1, KMT2A, NR4A3, IL4R, MYH11, PER2, RP11-274B21.1, BTG2, ENTPD4, MAP3K4, GPRIN3,
BLTP1, TLR4, AFDN, PLEKHA2, N4BP2L2, DNAAF9, CELF2, MEF2A, ARMCX2, LARGE1, FAM135A, ADAMTS9, INTS6, WSB1, PHC3, COL14A1, PLEKHH2, FBXO11, LRRC4, HIPK3, PELI1, STAG3, TMEM220, ITGA5, ITIH5

Transcription factor: ZNF655 (zinc finger protein 655)
